Organism: Homo sapiens
Source: Enrichr library GO Biological Process 2026
Set type: genes annotated to a Gene Ontology biological process
Resource: http://www.geneontology.org/

Genes (777):
ABI1, ACE2, ACER2, ACER3, ACTB, ACTL6A, ACTL6B, ACVRL1, ADAM10, ADAM17, ADAMTS1, ADAMTS8, ADARB1, ADGRB1, ADGRG1, ADORA3, ADRA1A, ADRA1D, ADRA2A, AGO3, AGT, AGTR1, AIF1, AKR1C2, AKR1C3,
ALDH1A2, ALK, ALOX15B, AMBN, AMELX, APC, APP, AQP11, AR, AREG, ARHGEF2, ARID2, ASH2L, ATF5, ATG101, ATG13, ATP8A2, AVPR1B, AVPR2, AZGP1, BAMBI, BAP1, BCAR3, BCL2, BCL6,
BCL6B, BCL7A, BCL7B, BCL7C, BEX4, BICRA, BICRAL, BIRC2, BIRC5, BIRC6, BIRC7, BLOC1S2, BMP2, BMP4, BMP5, BMP6, BMPR1A, BMPR2, BNC1, BNIPL, BOK, BRD9, BRICD5, BST1, BTC,
BTG1, BTG2, BTG3, BTG4, C1orf56, CACUL1, CADM4, CALR, CAPN1, CAPNS1, CBFA2T3, CCAR1, CCDC117, CCDC88A, CCKBR, CCL14, CCL23, CCL3L1, CCN6, CCND2, CCPG1, CD200, CD33, CD47, CD86,
CDC25B, CDC6, CDC7, CDC73, CDCA7, CDCA7L, CDH13, CDK10, CDK2, CDK4, CDK6, CDKN1A, CDKN1B, CDKN2A, CDKN2B, CDKN2C, CDKN2D, CDKN3, CEACAM6, CEBPA, CELF1, CEP131, CEP43, CER1, CGA,
CGREF1, CGRRF1, CHD5, CHERP, CHP2, CHRM1, CHRNA10, CHRNA7, CIB1, CLCF1, CLDN19, CLDN3, CLDN5, CLEC11A, CLEC7A, CLMN, CLU, CNBP, CNOT6, CNOT6L, CNOT7, CNOT8, CNTFR, COL18A1, COL4A3,
COPS8, COPS9, CR1, CREB3, CRIPTO, CRKL, CRLF1, CRLF2, CSF1, CSF1R, CSF2, CSF2RA, CSF2RB, CSF3, CSF3R, CSNK2A1, CSNK2A3, CSNK2B, CTBP1, CTBP2, CTCF, CTF1, CTNNB1, CUL3, CUL4A,
CUL4B, CX3CL1, CXCL1, CXCL10, CXCL11, CXCL5, CXCL8, CXCL9, CXCR2, CXCR3, CYP1B1, CYP27B1, DAB2IP, DBF4B, DCAF12, DDAH1, DDB1, DDRGK1, DERL2, DHPS, DHRS2, DIS3L2, DLC1, DLEC1, DLG3,
DLG5, DLL1, DLL4, DNAJA2, DNAJA3, DNAJB2, DPP4, DRC4, DRD2, DUX4, DVL2, DYNAP, EAPP, ECRG4, EDN1, EDN2, EDN3, EEF1E1, EFNB2, EGF, EGFR, EGR4, EID2, EIF2AK2, ELN,
EMILIN2, EMP2, ENG, ENPP7, EPCAM, EPGN, EPHA4, EPO, ERAS, ERBB3, ERBB4, EREG, ESM1, ETS1, EZH2, F2R, FABP3, FABP6, FABP7, FASTKD4, FBXO5, FER, FES, FGF1, FGF10,
FGF16, FGF17, FGF18, FGF19, FGF2, FGF20, FGF21, FGF22, FGF23, FGF3, FGF4, FGF5, FGF6, FGF7, FGF8, FGF9, FGFBP1, FGFR1, FGFR2, FGFR3, FGFR4, FKTN, FLT1, FLT3, FLT3LG,
FLT4, FN1, FOLR2, FOSL1, FOXM1, FOXO4, FOXP3, FRZB, FSHB, FTH1, FUT3, FUZ, FYRD1, GAB2, GAREM1, GATA3, GCNT2, GDF9, GDNF, GHR, GHRH, GHRHR, GHRL, GID8, GKN1,
GKN2, GLI1, GLMN, GLP2R, GML, GNAI2, GNL3, GPER1, GPLD1, GPNMB, GREM1, GRK5, GSDME, GTPBP4, H2AC4, H2AC6, HAS2, HBEGF, HCK, HCLS1, HDAC1, HDAC2, HDAC4, HELZ, HES1,
HES5, HGS, HHEX, HILPDA, HMGA1, HMGB2, HMGN5, HNF4A, HOXC10, HP1BP3, HPSE, HRAS, HRG, HSPA1A, HSPA1B, HTR1A, HTR2B, IAPP, ID2, IER5, IFI35, IFIT3, IFITM1, IFNG, IFNK,
IFNL1, IFNLR1, IGF1, IGF1R, IGF2, IGFBP3, IGFBP6, IGFBP7, IL10, IL10RA, IL10RB, IL11, IL11RA, IL12RB1, IL12RB2, IL13RA2, IL15, IL1A, IL1B, IL2, IL20RA, IL20RB, IL21, IL22RA1, IL23R,
IL24, IL3, IL31RA, IL34, IL3RA, IL4, IL5RA, IL6, IL6R, IL6ST, IL7, IL7R, IL9, IL9R, INCA1, ING1, ING4, ING5, INHA, INHBA, INS, INSM1, INSR, IRF1, IRF6,
IRS1, IRS2, ITGA1, ITGAV, ITGAX, ITGB1BP1, JAG1, JAG2, JAK2, JUN, JUNB, JUND, JUP, KANK2, KAT2B, KCNH1, KDM4C, KDR, KIF14, KIF20B, KIT, KITLG, KLF10, KLF11, KLF4,
KLHL41, KMT2D, KRAS, KRT6A, KSR1, LACRT, LAMC2, LDOC1, LEPR, LGMN, LIF, LIFR, LMNA, LRP5, LTK, LYN, MAGI2, MAP2K1, MAPK15, MARCHF7, MATK, MAZ, MDM2, MDM4, MEAK7,
MEIS1, MEIS2, MEIS3, MELTF, MEN1, MIF, MINAR1, MLXIPL, MMRN2, MST1R, MVD, MYC, MYO16, MYOCD, MYOG, MZB1, NACC1, NACC2, NAMPT, NANOGP8, NAP1L1, NCCRP1, NCK2, NEURL1, NF2,
NGF, NHERF1, NIBAN2, NKX2-5, NKX2-6, NKX3-1, NME1, NMI, NOP2, NOS3, NOTCH1, NOX1, NOX4, NPM1, NPR3, NR4A3, NRAS, NRG1, NTF3, NTRK1, NTRK2, NTRK3, NUAK1, NUDT6, NUP62,
NUPR1, NUPR2, OPRM1, OSM, OSMR, OSR2, P3H1, P3H2, P3H3, PAK1, PBRM1, PDCD10, PDF, PDGFA, PDGFB, PDGFC, PDGFD, PDGFRA, PDGFRB, PDPN, PDS5B, PF4, PGF, PHB1, PHF14,
PHIP, PIAS1, PIM2, PINX1, PITX2, PKD2, PKHD1, PLA2G1B, PLAAT4, PLPP1, PML, PODN, POU1F1, POU3F2, POU3F3, PPM1D, PPP1R9B, PPP2R5C, PPP3CA, PRAME, PRC1, PRDX3, PRKDC, PRKRA, PRLR,
PROX1, PRTN3, PTEN, PTGFR, PTHLH, PTK2, PTK2B, PTN, PTPN14, PTPN2, PTPN6, PTPRJ, PTPRK, PTPRU, RAB25, RAB33B, RAF1, RAPGEF2, RARA, RARG, RARRES1, RB1CC1, RBBP4, RBFOX2, RBM38,
RBM5, RBX1, REG1A, REG1B, REG3A, REG3G, RELA, RERG, RGCC, RHOA, RHOG, RNF126, RNF139, RNF187, RNF41, RPL23, RPRD1B, RPS15A, RPS4X, RPS6, RPS6KA2, RTKN2, RUNX1, S100A11, S100B,
S1PR2, S1PR3, SAPCD2, SAV1, SCGB3A1, SCIN, SCX, SDCBP, SERTAD1, SETD4, SFRP1, SFRP2, SFRP4, SFRP5, SH2B3, SH3BP4, SHANK2, SHC1, SHCBP1, SHH, SINHCAF, SIRPG, SIRT1, SIX3, SIX4,
SKI, SLAMF1, SLC25A33, SLC25A5, SLC35F6, SLURP1, SMAD3, SMAD4, SMAD6, SMARCA2, SMARCA4, SMARCC1, SMARCD1, SMIM22, SMYD2, SOD2, SOS1, SOX4, SOX9, SPDYA, SPEG, SPIN4, SQLE, SRPK2, SS18,
SSR1, SST, SSTR1, SSTR2, SSTR3, SSTR4, SSTR5, ST18, STAMBP, STAT1, STAT2, STAT3, STAT4, STAT5A, STAT5B, STAT6, STK11, STRN, STX3, STX4, SULT2B1, TAF6, TBC1D8, TBX1, TBX3,
TBX5, TCF7L2, TCFL5, TCIRG1, TENM1, TENT5B, TES, TESC, TFAP2A, TFAP2B, TFAP2C, TFAP2D, TFAP2E, TFAP4, TFRC, TGFA, TGFB1, TGFB1I1, TGFB2, TGFB3, TGFBR1, TGFBR2, THAP12, THBS1, THPO,
TIAL1, TIAM1, TIMELESS, TIMP1, TIPIN, TJP1, TMEM115, TMEM127, TMEM196, TMEM250, TMIGD1, TMIGD3, TNFRSF11A, TNFRSF8, TNFRSF9, TNFSF13, TNFSF4, TNS2, TOB1, TOB2, TP53, TP53I11, TP53INP1, TP73, TPD52,
TPD52L2, TRAPPC14, TRIM71, TRNP1, TRPM4, TSC1, TSC2, TSC22D1, TSHR, TSLP, TSPAN31, TSPO, TSPYL5, TTK, UFL1, UHRF1, ULK1, UMOD, USP17L2, UTP20, VDR, VEGFA, VEGFC, VEGFD, VHL,
VIP, VIPR1, WARS1, WDR6, WNK2, WNT1, WNT2, WNT9A, WT1, WWC1, WWC2, WWC3, WWTR1, XBP1, XRCC5, XRCC6, YAP1, ZBTB17, ZBTB49, ZBTB7C, ZFP36L1, ZNF16, ZNF268, ZNF503, ZNF609,
ZNF703, ZNF777

Gene set: Regulation of Cell Population Proliferation (GO:0042127)
